# GTF2IRD2 (GTF2I repeat domain containing 2)

Organism: Homo sapiens
Source: ChEA3 tissue library, innate immunity
Content: genes co-expressed with the factor in samples of this tissue

Co-expressed genes (300):
SPIRE2, TRIM73, ZNF383, ZNF793, SPINK9, ZBTB8A, ZNF891, C15orf40, PLPP2, RASEF, ZBTB8B, RP11-307A17.2, CA5A, MANSC1, FAM221A, ZNF829, MCF2L2, RPS6KA5, CATSPERG, WDR31, PDE4C, PKD1L2, RNFT2, TRIM72, C2orf81,
SLC35E3, GABPB2, GCNT3, SLC27A5, TSPAN10, KIR3DX1, PGM5P2, CHST6, ZNF665, ZNF556, TCF23, TYRO3, OPRD1, ADGRD2, RP11-111M22.2, ZNF426, NOS1, ZNF850, GPLD1, KLRD1, MORN3, SACK1F, USHBP1, KCNJ6, MPLKIP,
C6orf132, CYP3A5, RIMS2, INMT, ADAMTSL3, CTD-2521M24.4, ELAPOR1, FAM228B, FAM227A, EML6, NPFFR1, YIPF4, NEK5, ATP10B, CYB5R5, ASB3, CCNB3P1, CDKL5, SCRG1, TRAPPC2, EFHC1, HYKK, CNKSR3, C2CD3, NANOG,
CFAP54, CFAP221, EFCAB11, TRMT9B, CFAP92, TSSC2, ALG14, FBXL18, SAG, ZC3H8, CHST12, TMEM116, ZNF70, CYP1A2, C4orf36, ZBTB25, CACNA1A, DAND5, KCNA7, ZNF716, PCDHB1, GSTO2, ZNF506, MYLK3, KIF6,
PGBD4, SLC25A16, ZNF26, KLB, MRPS17P1, TOGARAM2, CRX, PLA2R1, GPALPP1, AL023875.1, HINFP, IZUMO2, ORC4, FGF13, GSDMB, DNAL1, MGAT4C, ETFBKMT, ZNF527, AC073333.1, RP5-994D16.11, DMAC2L, ZNF493, HERC2P8, C8orf34,
SLC9A4, LCLAT1, LRRC74B, PRSS27, HSD17B2, EFCAB12, MOGAT3, DNASE1, MYCBPAP, ATP1A4, ARHGAP28, ZNF483, WFDC1, ACSL6, MMS22L, HNRNPA1P54, GDPGP1, RBM22P2, ZNF8, PPP1R13L, ZNF99, CYP4F8, HERC2P5, NKAP, RHD,
RP11-583F2.1, CA5B, FUT2, GYG2P1, SHROOM4, RASSF6, LYPD5, TBC1D8B, AC009060.1, OR7D2, MARVELD2, ZNF396, ZNF774, GRM6, PROM2, CCDC122, ZNF442, ZNF490, AC073065.3, TMEM212, ZNF321P, POTEC, SPP2, CFAP97D1, TLCD2,
ODF2L, XPNPEP3, MYO15A, TTPAL, YWHAQP5, SLC35A3, KCNE4, FSIP2, ZNF674, ZNF347, ABCC9, ZNF37BP, WTIP, LRRC2, SULT1B1, AARD, KPNA5, NOPCHAP1, SEC14L6, CTD-2554C21.2, LRRC74BNL, GNRHR2, RAD54L2, SPATA6L, DRC8,
ACSBG1, ZNF788P, SLC2A11, FUT1, DDX25, PPIAL4G, PDE11A, U2AF1L4, ZNF766, METTL8, CFAP74, ZNF397, ANKS4B, ADGRF1, DEPDC4, EYS, RUFY2, HTN1, TRIML2, CYP46A1, PLEKHH2, ADRA1A, OPHN1, FRK, ZNF791,
CDH12, CCDC180, RP11-154D6.2, RP11-44D5.1, ZNF835, SLC3A1, AC008132.13, ZNF667, AL354828.2, GUSBP3, TSLIG3C, CA14, ZNF546, DNAH2, RP11-15G8.1, POU2AF1, EXPH5, DENND2C, TTC19, PTPN14, PRDM5, TMEM45A, TFAP4, CRPPA, SPATA4,
KCNV1, EFCAB3, STAP2, RPAP2, SENP7, ZNF568, PLXDC1, MEIOC, CHAF1B, COL28A1, MAB21L3, RSPH10B, GEMIN6, ZNF280B, ZNF471, FAM153CP, RBFOX3, AFG2A, SLC26A8, RP11-153I24.5, MIPOL1, EFCAB6, CFAP69, ABHD1, ZNF19,
ZSCAN30, PATJ, CFAP107, RIC3, RIC8B, METTL21A, PCDHA5, FOXL2NB, CCDC169, LIPH, MOBP, POLN, GALR1, TMPRSS4, GJD2, TRIM59, WDPCP, MS4A2, LCTL, AC111200.2, FAM107A, MIXL1, YAF2, NUGGC, RILPL1
